Organism: Homo sapiens
Source: miEAA, NPInter mature

microRNAs (4):
hsa-miR-149-3p, hsa-miR-29a-5p, hsa-miR-29b-2-5p, hsa-miR-877-3p

microRNA set: ATP5I
